Organism: Mus musculus
Source: miEAA, GO Annotations indirect mature

microRNAs (5):
- mmu-miR-324-3p
- mmu-miR-694
- mmu-miR-340-5p
- mmu-miR-758-3p
- mmu-miR-129-5p

microRNA set: vacuolar proton-transporting V-type ATPase complex assembly (GO:0070072)
